Organism: Homo sapiens
Source: miEAA, NPInter precursor

microRNAs (2):
- hsa-mir-210
- hsa-mir-320a

microRNA set: CTD-2231E14.8
